Organism: Mus musculus
Source: Gene Ontology annotations
Aspect: biological process
Evidence codes: IEA electronic annotation; ISO sequence orthology

Genes annotated directly (1):
- Trap1 (TNF receptor-associated protein 1): involved in, IEA; ISO

GO term: translational attenuation
Translational attenuation is a regulatory mechanism analogous to ribosome-mediated transcriptional attenuation. The system requires the presence of a short ORF, called a leader peptide, encoded in the mRNA upstream of the ribosome-binding site and start codon of the gene whose translation is to be regulated. Certain conditions, such as presence of the antibiotic tetracycline in bacteria or amino acid starvation, may cause slowing or stalling of the ribosome translating the leader peptide. The stalled ribosome masks a region of the mRNA and affects which of two alternative mRNA folded structures will form, therefore controlling whether or not a ribosome will bind and initiate translation of the downstream gene. Translational attenuation is analogous to ribosome-mediated transcriptional attenuation, in which mRNA remodeling caused by ribosome stalling regulates transcriptional termination rather than translational initiation.
Identifier: GO:0009386
Parent terms: is a regulation of translation
